Organism: Homo sapiens
Source: ChEA3 tissue library, brain
Content: genes co-expressed with the factor in samples of this tissue

Co-expressed genes (300):
NPIPB5, CCDC57, EML6, KRTAP5-1, ATXN3, FBXO15, MTUS2, SZT2, ANKRD30BL, KIF21B, RP11-216M21.1, GOLGA8A, RP1-130L23.1, HMGB3P4, SOX14, CCDC136, RP11-536C10.3, ARL10, RP11-350E12.4, ZNF445, IMPDH1P11, AC026369.1, KYNU, BP-2168N6.3, AC006548.19,
TNRC18P1, CFLAR, IGSF9B, CACNA1C, CHD5, CFAP69, ADAM32, BICDL1, MUC6, GOLGA8B, ODF2L, ZDHHC11B, TCAF2, POU2AF1, KLRD1, ADAM24P, SLC22A8, ACOT11, PBX3, DNAH1, CACNA1B, PLEKHA6, PNISR, GPS2P2, CACNG8,
LRRK1, CCDC125, MFAP1P1, NOPCHAP1, SLC22A24, PKD1P6, YJEFN3, C4BPB, FAM228B, WASH5P, LST1, RAI1, YLPM1, PKNOX2, HLA-V, FAM153B, PSG6, RP13-36G14.3, TTN, JAKMIP3, SPTLC3, INTU, AL138479.3, TIGD1, ZNF471,
SNX18P4, KMT2D, SHANK2, CFAP46, RP11-1212A22.1, CSPG4P12, XAF1, SBF1P1, AP3B2, FAM241A, FRK, ZFHX3, AL023806.1, TOGARAM2, USP17L2, ERC2, CCDC144BP, FCRL5, NCAM1, ADAMTS10, CROCC, PTPRS, MAST1, MAGI2, RIMBP2,
CAMSAP3, AGGF1P2, RP5-926E3.1, DLGAP2, USP17L24, USP17L25, USP17L26, SLC2A11, CRMP1, MIPOL1, WNK2, BPTF, CLEC16A, USP17L11, CELSR3, AL596220.1, CHD3, FRMD4A, SRRM4, SORBS2, RP11-231C14.4, SHC2, RP11-452D2.2, LENG8, AP000438.4,
PCNT, TBC1D8B, AGXT2, NYAP2, HYDIN2, ANKRD36B, SYNGAP1, FAM153A, TARBP1, KIAA1328, PKD1P5, NFASC, MYLK3, CELF2, NPIPB3, PCLO, NOVA2, RBFOX2, UNC79, DISP3, L3MBTL1, HECW1, SFT2D2, ANKRD36, FNBP1L,
FSIP2, RP11-652G5.2, TANC2, SHISA9, ARID1A, MAP1B, MICAL3, NRG3, DENND3, ERVW-1, GPC2, RP11-10G15.4, CLN5, CATSPER2, TAOK3, CES4A, WTIP, KIAA2012, RPAP2, BDP1, NPIPB4, CCDC144A, ZSCAN30, SCART1, PCDHA4,
KALRN, CCDC180, HLA-DQA1, ZSWIM8, ARHGAP33, R3HDM1, ALPK1, MYORG, DRC4, RGS12, MAP6, FAM90A20, THSD7A, IGLON5, RPS6KL1, ANKRD24, HECTD4, RASEF, TMEM212, RNF148, MUC20, UBAP1L, FLRT2, SRGAP3, MAGED4,
SBK1, GRIPAP1, CHRM3, TRIM54, PLEKHA5, ATCAY, RERE, UBR4, ADD2, MEIS2, CMIP, SEMA6C, ADAMTSL3, ABCA7, SMG1, PTPRM, CTD-2146O16.1, GADL1, GBP4, CYP4F29P, GLB1L3, TRANK1, RP11-118G23.4, SCN3A, ZFR2,
NSRP1, RP11-434C1.5, RP11-1212A22.4, CACNA1D, ESYT3, COL24A1, CCDC40, ST8SIA2, SULT1B1, MAB21L3, RGL4, TEX101, SLFN12L, TRO, POTEC, CSMD2, SUGP2, RP11-185J20.2, LOXHD1, PILRB, PLXNA1, SCGB3A2, MROH7, ZNF532, CH17-431G21.1,
TRAPPC12, PRRC2B, ABCA6, RP11-206L10.2, CYP3A5, ATP9B, ZMIZ1, SMPD3, CYB5R4, KSR2, MCF2L2, MEIS3, NAV2, TTC3, BLOC1S6, GARNL3, KRT8P15, VPS53, NTRK3, KIAA1549, SLC4A8, HTN1, CCDC122, CNTNAP2, PLXNA3,
KLF8, MACF1, EBF3, AC017028.1, ARID1B, KCNE4, TBC1D3L, TPTEP1, LRP8, AC007326.1, CELF5, DSCAML1, PEAK1, TPH2, MBD5, SRD5A1, LMTK3, EVL, MTND6P6, ABCB9, SPTBN4, CYP2A7, SIAE, LUC7L3, CYP2E1

Transcription factor: ZFHX2 (zinc finger homeobox 2)
